Organism: Mus musculus
Source: TFLink, small-scale evidence

Targets (1):
- Scnn1a (sodium channel, nonvoltage-gated 1 alpha): inferred by curator [TRRUST]; PMID 29087512, 19491102, 17332896

Transcription factor: Dot1l (DOT1 like histone lysine methyltransferase)
